FOXP1 human tf ARCHS4 coexpression
Homo sapiens, Enrichr library ARCHS4 TFs Coexp

Set type: genes whose expression correlates most with the named gene across public RNA-seq samples
Resource: http://amp.pharm.mssm.edu/archs4

Genes (299):
AC005752.10, AC006509.7, AC008132.13, AC008686.1, AC016712.1, AC073055.2, AC073065.3, AFG2A, ANK3, APOBEC3D, APOOL, ARHGEF26, ARID3A, ARIH1, ARL10, ASB15, ASB8, ASPA, ATAD3C, AVL9, BACH2, BLOC1S3, BMPR1B, BPNT1, BRAT1,
BTBD7P1, BTN3A2, C10orf67, CA5A, CACNA1A, CACNA1D, CAMK2B, CCNI2, CCR4, CD47, CDKL1, CEP41, CEP43, CHMP3, CHST5, CIBAR1P2, CICP27, CMB9-22P13.1, CNNM2, CNOT6L, CNR2, CNTLN, COA8, COG7, COLEC12,
COMMD4, COMP, CPEB1, CTD-2299E8.1, CTD-2521M24.4, DCAF10, DMAC2L, DNAJB5P1, DNASE1, DNMT3A, DPP6, EEF1A1P31, EFCAB11, EML6, EMX2, ERCC4, EXPH5, EYA1, FADS3, FAM107A, FAM124A, FAM184B, FFAR4, FGF8, FKBP9P1,
GBP1P1, GDPGP1, GFPT1, GMFB, GPLD1, GPM6A, GPR157, GPR35, GPR85, GTF2H5, GTF2IP13, H4C15, HDHD3, HEATR3, HEPACAM, HINFP, HMGB3P17, HMGN1P14, HNRNPA1P54, HOOK3, HS3ST1, HSPA4, HTATSF1P1, IFNL3P1, IL5RA,
IRF1, IRF2BPL, ITPRIPL1, KANK1, KARS1P3, KB-1980E6.2, KCNG4, KCNJ2, KCNJ3, KCTD19, KIAA1210, KLLN, LCMT2, LIN52, LIPH, LMOD3, LPIN3, LRRC69, LRTM1, LYRM1, LYRM4, MACC1, MAFF, MARCHF6, MARCKSL1P2,
MARVELD2, MARVELD3, MAS1, MAST4, MAVS, ME2, MED19, MEMO1, MIDEAS, MIX23, MIXL1, MLLT3, MMAB, MOGAT3, MORC2, MORN3, MPLKIP, MRPS23, MTHFD2P1, MYO10, NAALADL2, NABP1, NCR1, NDUFV3, NEDD4L,
NEGR1, NEK8, NEUROD1, NEUROD2, NHP2P2, NIFKP4, NOG, NOVA2, NPFFR1, NPM1P40, NTNG1, NUCLEOLINP1, NUGGC, ONECUT3, PAG1, PAQR7, PAX5, PCDHA5, PCDHB1, PCDHGA6, PDE11A, PDE6B, PDGFA, PDZD7, PGBD4,
PHC3, PIGB, PLA2R1, PLEKHA3, PPARA, PRRG3, PRSS27, RAB12, RAD54L2, RBM22P2, RGS16, RHD, RIC3, RILPL1, RNF122, RNF150, RNF168, RNF24, RP1-296G17.3, RP11-1094M14.7, RP11-10O17.1, RP11-111M22.2, RP11-113D6.10, RP11-113I24.1, RP11-154D6.2,
RP11-179A10.2, RP11-229P13.2, RP11-24B13.2, RP11-290O12.1, RP11-292B8.2, RP11-324H7.1, RP11-334E6.2, RP11-346I3.2, RP11-350G24.2, RP11-354K4.1, RP11-358L22.2, RP11-43P5.1, RP11-44M6.3, RP11-462B18.1, RP11-473P24.2, RP11-484L7.1, RP11-503N18.5, RP11-617J18.1, RP11-628J14.1, RP11-690G19.4, RP11-694O4.1, RP11-820K3.2, RP11-93O17.2, RP4-569D19.5, RP5-928E24.4,
RPGRIP1, RPL32P3, RPS14P4, RPS6KA6, RPSAP48, RSKR, SCAND2P, SCIN, SCLY, SETP12, SHOX, SINHCAFP3, SIX3, SLC25A45, SLC25A48, SLC2A4, SLC35G5, SLC60A2P1, SLITRK2, SLITRK4, SLITRK5, SPATA17, SPATA4, SPECC1, SRGAP1,
STAG2, STPG1, SULT1A1, SUZ12P1, TIMM29, TMEM145, TNFSF13B, TPH1, TPM4P1, TPP2, TRABD2A, TRIML2, TSLIG1, TTC17, TTC28, TTPA, TTPAL, U2AF1L4, UBE2W, UBTFL9, USP8, VDAC1P8, VENTX, VRK3, WIPF2,
WIPF3, WNT2B, YIPF4, Z97634.3, ZBTB20, ZBTB8A, ZC2HC1C, ZC3H18, ZC3H8, ZDHHC14, ZNF26, ZNF264, ZNF302, ZNF397, ZNF414, ZNF527, ZNF557, ZNF688, ZNF70, ZNF835, ZNF99, ZNG1C, ZNHIT1, ZSWIM1
